premeiotic DNA replication
Candida dubliniensis CD36, Gene Ontology annotations

The replication of DNA that precedes meiotic cell division.

Identifier: GO:0006279
Synonyms: DNA replication involved in S phase involved in meiotic cell cycle; DNA replication involved in S-phase involved in meiotic cell cycle; meiotic cell cycle DNA replication; meiotic nuclear cell cycle DNA replication; nuclear cell cycle DNA replication involved in meiotic cell cycle
Parent terms: is a nuclear DNA replication; is a meiotic cell cycle process
Aspect: biological process
Evidence codes: IEA electronic annotation

Genes annotated directly: acts upstream of or within, IEA (9):
CDC46, CDC47, CDC54, HYS2, MCM2, MCM3, MCM6, POL2, RFA1
